TCF12 (transcription factor 12)
Homo sapiens, ChEA3 tissue library, fibroblast

Content: genes co-expressed with the factor in samples of this tissue

Co-expressed genes (300):
SNCAIP, TNFRSF19, PDGFRA, TWSG1, PTPN13, PCDH18, DSEL, UBE4A, CSNK1A1, DOCK1, SEC31A, STAT2, USP22, TBC1D5, PDE5A, RAP2B, SLITRK6, FNDC3A, TBL1XR1, MTRNR2L4, GNG2, PRKG1, ARID5B, MRTFB, TP53BP1,
SEMA3A, PXK, RAPGEF6, RBFOX2, TSPYL1, SNTB2, DNAJC3, NRP1, PHACTR2, MARCKS, IFI16, SKIC3, TANC1, ARHGAP21, NBEAL1, EML4, UTY, ATM, MCC, RPS16P9, PPP1CB, EPS15, TMEM263, SLC39A9, CRYBG3,
TSC1, TRPS1, SLC38A2, FAM114A1, SIX4, GLT8D2, BAZ2B, ZNF106, NCOA4, RUNX1T1, KCTD3, LRIG3, CRISPLD2, BLTP1, EHBP1, SMAD5, CHP1, HELZ, UFL1, DPYSL2, DST, ZEB1, TUBA1A, PTEN, SMARCE1,
APPBP2, CAPZA1, MTRNR2L6, SETX, MIER1, ABCC4, MON2, ARHGAP28, PIK3R3, TXLNA, ADGRA3, SLC9A9, SOS2, RP11-64K7.1, MFAP4, PARP4, TOR1AIP2, PELI2, ABCA1, SLC2A13, MOB1A, LPAR1, NBAS, CAT, BIVM-ERCC5,
COPB2, PDGFD, C6orf62, ERBIN, IBTK, CTTN, EIF4G2, URGCP-MRPS24, EYA3, VDAC1P13, FAM171B, FUT8, DDX5, HECTD1, PDS5B, ZBED6, PRICKLE2, CEP350, CARNMT1, HGF, PPP2R3A, AC079809.2, IQGAP1, RAB8B, ANKRD28,
TTC21B, COPB1, ZNF518B, PCMTD2, SNX5P1, TP53INP1, TIA1, TNKS, PCNP, VPS13B, ZNF516, CHN1, CDK17, ADAM10, SLC16A4, PPP2R5C, DNAJC22, USP34, EEF1GP1, XRN1, ACAP2, REV3L, CHD9, FKBP9, PHC3,
SACS, LPAR6, SEPTIN11, TOX, BNC2, PJA2, DNAJC13, HSP90AA6P, ROBO1, PIKFYVE, MYLK, TPP2, TBX15, TMX3, EEF2K, RPS3AP34, TEAD1, ZNF558, MAML2, CDK7P1, ERMAP, FOS, ARNT, TRIP11, ST3GAL1,
FGD6, PRKACB, HIPK3, AEBP2, WASHC5, RBMS3, BICC1, AP3B1, TCF4, NSD3, SEC22B, DOCK11, MAP3K7, PTPRK, SEPTIN2, PDGFC, ARHGAP12, ZNF521, MAP1A, SOS1, DDR2, SEC23IP, TAOK1, RPS3AP32, ANGPT1,
CLASP1, TAF2, SAR1A, ATRX, FNIP1, NCOA2, TNKS2, GPC6, MTND5P14, RP13-565O16.2, IDH1, CACUL1, MYLKP1, BLTP3B, BZW1P2, RP11-793H13.12, TRPM7, PRKD3, SEPTIN7, IL6ST, SLFN5, CRYBB2, RP11-762I7.5, RP11-257I8.1, EIF4EP2,
PDCD4, FAM117B, TACC1, COPA, FAM13A, CEP192, CDC42BPA, BRAF, SLF2, OSBPL3, CMTR2, DYNC2H1, TTC3, C14orf132, SGCE, RAET1K, SLC44A1, BMPR2, RP11-548K12.9, RP11-651P23.2, KAT6B, STON1, PTPRG, TJP1, RP11-302F12.4,
KIF13A, DCTN4, BTF3P5, ARHGAP5, JAK2, SHOC2, CC2D2A, ZFX, FRS2, RP11-548K12.4, ANKRD36BP1, FBXL7, RP11-111F16.2, CCNG2, SRSF6, STOM, EYA4, PBX3, DASS-312M4.10, RELL1, CYP51A1, DAMA-236L13.19, TLK1, TBX5, ATL3,
SP3, TRIM16, ATP6V1A, FAP, RPSAP63, CIBAR1, CTD-2158P22.1, PIP4K2A, CPLANE1, SSPN, TRMT5, RP11-9D8.1, HEATR6, ITPRID2, SNX13, USP24, RPS23P2, MEIS1, SAMD8, TRIM5, STT3A, STAM, STAG1, ASH1L, PPP6R3
